Organism: Caenorhabditis elegans
Source: WormEnrichr library Phenotype AutoRIF
Set type: genes linked to the term through PubMed papers that mention both

Genes (12):
- age-1 (Phosphatidylinositol 3-kinase age-1)
- akt-2 (Serine/threonine-protein kinase akt-2)
- bar-1 (Beta-catenin/armadillo-related protein 1)
- daf-16 (Forkhead box protein O)
- daf-18 (Phosphatidylinositol 3,4,5-trisphosphate 3-phosphatase and dual-specificity protein phosphatase daf-18)
- daf-2 (Insulin-like receptor subunit beta;Protein kinase domain-containing protein;receptor protein-tyrosine kinase)
- hpl-2 (Chromobox protein homolog hpl-2)
- lig-4 (DNA ligase IV)
- lin-12 (lin-12/Notch intracellular domain)
- lin-13 (Zinc finger protein lin-13)
- mak-2 (MAP kinase-activated protein kinase mak-2)
- rpm-1 (E3 ubiquitin-protein ligase rpm-1)

Gene list: genetic pathway variant
